neurodevelopmental disorder with thin corpus callosum, hypotonia, and absent language
Xenopus laevis, Alliance of Genome Resources disease annotations

An autosomal recessive intellectual developmental disorder characterized by microcephaly, thinning of the corpus callosum, intellectual disability, hypotonia, and spasticity that has material basis in homozygous or compound heterozygous mutation in the EEF1D gene on chromosome 8q24.

Identifier: DOID:0070819
Synonyms: NEDTCHAL
Parent terms: is a autosomal recessive intellectual developmental disorder; is a Muscle Hypotonia; is a language disorder
Evidence codes: IEA electronic annotation

Associated genes (2):
- eef1d.L (eukaryotic translation elongation factor 1 delta (guanine nucleotide exchange protein) L homeolog): implicated via orthology, IEA based on EEF1D (Hsa)
- eef1d.S (eukaryotic translation elongation factor 1 delta (guanine nucleotide exchange protein) S homeolog): implicated via orthology, IEA based on EEF1D (Hsa)
